Relations of Homo sapiens GCFC2 in curated interaction databases, through Pathway Commons

GCFC2 interacts with AKR7L (BioGRID) [PMID 33961781]; APEX1 (BioGRID) [PMID 28986522]; AQR (IntAct) [PMID 24304693]; ATXN1 (IntAct/BioGRID/HPRD) [PMID 16713569]; BCAR1 (BioGRID) [PMID 33001583]; BCAS2 (BioGRID) [PMID 33961781]; BSG (IntAct/BioGRID) [PMID 26186194, 28514442, 33961781]; CD2BP2 (BioGRID) [PMID 35271311]; CDK8 (IntAct/BioGRID) [PMID 26496610]; CREB3L2 (IntAct/BioGRID) [PMID 21988832]; CRK (IntAct) [PMID 17474147]; CSNK2A1 (IntAct/BioGRID) [PMID 26186194, 28514442, 33961781]; CSNK2A2 (IntAct/BioGRID) [PMID 26186194, 28514442, 33961781]; CTNNA3 (BioGRID) [PMID 33961781]; DDX23 (IntAct/BioGRID) [PMID 26186194, 28514442, 33961781, 34079125]; DHX15 (IntAct/BioGRID) [PMID 24304693, 29021621, 35831314]; DNAJC17 (BioGRID) [PMID 33961781]; ECD (BioGRID) [PMID 26186194]; EIF4A3 (BioGRID) [PMID 29395067]; ELAVL2 (IntAct/BioGRID) [PMID 28514442, 33961781]; EP300 (BioGRID) [PMID 33742100]; FYN (IntAct) [PMID 17474147]; GBP1 (BioGRID) [PMID 33961781]; GINM1 (IntAct/BioGRID) [PMID 26186194, 28514442, 33961781]; HDAC11 (IntAct/BioGRID) [PMID 23752268, 28514442, 33961781].
GCFC2 interacts with HNRNPD (IntAct/BioGRID) [PMID 26496610]; HNRNPUL2 (BioGRID) [PMID 33961781]; HOXB7 (BioGRID) [PMID 33961781]; ISY1 (BioGRID) [PMID 33961781]; LINC02910 (BioGRID) [PMID 33961781]; MAGEA9 (BioGRID) [PMID 33961781]; MAGEA9B (BioGRID) [PMID 33961781]; MAX (BIND) [PMID 12808131]; MYC (BIND) [PMID 12808131]; NPTN (BioGRID) [PMID 33961781]; PPIE (BioGRID) [PMID 33961781]; PPIL1 (BioGRID) [PMID 33961781]; PRNP (BioGRID) [PMID 36543142]; PRPF19 (IntAct/BioGRID) [PMID 24304693, 28514442, 33961781]; PRPF6 (IntAct/BioGRID) [PMID 26186194, 28514442, 33961781]; PRPF8 (IntAct/BioGRID) [PMID 24304693, 26186194, 28514442, 33961781]; PSENEN (BioGRID) [PMID 33961781]; RICTOR (BioGRID) [PMID 35973513]; S100A2 (BioGRID) [PMID 33961781]; SLF2 (IntAct/BioGRID) [PMID 26496610]; SMG7 (BioGRID) [PMID 29395067]; SNRNP200 (IntAct/BioGRID) [PMID 26186194, 28514442, 33961781]; SNRNP40 (BioGRID) [PMID 37689310]; SNRPA1 (IntAct/BioGRID) [PMID 26186194, 28514442, 33961781]; SNRPB (BioGRID) [PMID 33961781].
GCFC2 interacts with SNRPE (IntAct/BioGRID) [PMID 28514442, 33961781]; SYF2 (IntAct/BioGRID) [PMID 28514442, 33961781]; SYNCRIP (IntAct/BioGRID) [PMID 26496610]; TAF1 (BIND) [PMID 12808131]; TFIP11 (IntAct/BioGRID) [PMID 24304693, 32296183, 35831314]; THOC1 (BioGRID) [PMID 29395067]; TRIM67 (BioGRID) [PMID 36215168]; UBR2 (IntAct/BioGRID) [PMID 26186194, 28514442, 33961781]; UFL1 (BioGRID) [PMID 32807901]; VIM (IntAct/BioGRID) [PMID 30021884]; YJU2B (BioGRID) [PMID 33961781]; ZRANB1 (BioGRID) [PMID 35944360].
GCFC2 is in a complex with DHX15 (CORUM) [PMID 24304693]; TFIP11 (CORUM) [PMID 24304693].